Relations of Homo sapiens MRPS17 in MSigDB transcription factor motif sets, through Pathway Commons

MRPS17 has its expression controlled by SP1.